# actin filament fragmentation (GO:0030043)

Organism: Homo sapiens
Source: miEAA, GO Annotations indirect mature

microRNAs (163):
hsa-let-7a-5p, hsa-miR-106a-5p, hsa-miR-106b-5p, hsa-miR-1207-5p, hsa-miR-1236-3p, hsa-miR-125a-3p, hsa-miR-1277-5p, hsa-miR-1294, hsa-miR-1295b-5p, hsa-miR-1301-3p, hsa-miR-130a-3p, hsa-miR-130a-5p, hsa-miR-130b-3p, hsa-miR-1321, hsa-miR-1468-3p, hsa-miR-1470, hsa-miR-149-3p, hsa-miR-155-5p, hsa-miR-16-5p, hsa-miR-17-5p, hsa-miR-1827, hsa-miR-190a-3p, hsa-miR-1912-3p, hsa-miR-1914-3p, hsa-miR-192-5p,
hsa-miR-193b-3p, hsa-miR-19a-3p, hsa-miR-19b-3p, hsa-miR-200c-3p, hsa-miR-2053, hsa-miR-2054, hsa-miR-20a-5p, hsa-miR-20b-5p, hsa-miR-2110, hsa-miR-215-5p, hsa-miR-223-5p, hsa-miR-23a-3p, hsa-miR-23b-3p, hsa-miR-23c, hsa-miR-297, hsa-miR-301a-3p, hsa-miR-301b-3p, hsa-miR-30c-5p, hsa-miR-3125, hsa-miR-3128, hsa-miR-3151-3p, hsa-miR-3179, hsa-miR-3192-3p, hsa-miR-3202, hsa-miR-324-5p,
hsa-miR-329-3p, hsa-miR-34a-5p, hsa-miR-3613-3p, hsa-miR-362-3p, hsa-miR-3666, hsa-miR-3714, hsa-miR-373-3p, hsa-miR-375-3p, hsa-miR-377-5p, hsa-miR-380-3p, hsa-miR-3914, hsa-miR-3916, hsa-miR-3928-3p, hsa-miR-3941, hsa-miR-412-3p, hsa-miR-4270, hsa-miR-4271, hsa-miR-4295, hsa-miR-4441, hsa-miR-4450, hsa-miR-4476, hsa-miR-452-5p, hsa-miR-454-3p, hsa-miR-4633-5p, hsa-miR-4663,
hsa-miR-4668-5p, hsa-miR-4676-3p, hsa-miR-4693-5p, hsa-miR-4710, hsa-miR-4717-3p, hsa-miR-4720-5p, hsa-miR-4722-5p, hsa-miR-4725-3p, hsa-miR-4728-3p, hsa-miR-4728-5p, hsa-miR-4736, hsa-miR-4739, hsa-miR-4751, hsa-miR-4753-3p, hsa-miR-4756-5p, hsa-miR-4762-3p, hsa-miR-4763-3p, hsa-miR-4772-3p, hsa-miR-4799-3p, hsa-miR-484, hsa-miR-486-3p, hsa-miR-491-5p, hsa-miR-5011-5p, hsa-miR-511-3p, hsa-miR-5194,
hsa-miR-519a-3p, hsa-miR-519b-3p, hsa-miR-519c-3p, hsa-miR-519d-3p, hsa-miR-520g-3p, hsa-miR-520h, hsa-miR-526b-3p, hsa-miR-548aj-5p, hsa-miR-548aw, hsa-miR-548az-3p, hsa-miR-548f-5p, hsa-miR-548g-5p, hsa-miR-548x-5p, hsa-miR-5571-5p, hsa-miR-5580-3p, hsa-miR-5588-5p, hsa-miR-567, hsa-miR-596, hsa-miR-603, hsa-miR-6086, hsa-miR-6124, hsa-miR-6134, hsa-miR-6515-3p, hsa-miR-655-5p, hsa-miR-6716-5p,
hsa-miR-6731-5p, hsa-miR-6738-5p, hsa-miR-6753-5p, hsa-miR-6754-3p, hsa-miR-6754-5p, hsa-miR-6760-5p, hsa-miR-6780b-5p, hsa-miR-6783-5p, hsa-miR-6785-5p, hsa-miR-6805-5p, hsa-miR-6808-5p, hsa-miR-6809-3p, hsa-miR-6837-3p, hsa-miR-6857-5p, hsa-miR-6859-5p, hsa-miR-6867-5p, hsa-miR-6868-5p, hsa-miR-6876-5p, hsa-miR-6880-5p, hsa-miR-6883-5p, hsa-miR-6887-3p, hsa-miR-6893-5p, hsa-miR-7109-3p, hsa-miR-7150, hsa-miR-7158-5p,
hsa-miR-7160-5p, hsa-miR-7162-3p, hsa-miR-7854-3p, hsa-miR-8077, hsa-miR-8085, hsa-miR-8485, hsa-miR-873-5p, hsa-miR-877-3p, hsa-miR-892c-3p, hsa-miR-92a-2-5p, hsa-miR-93-5p, hsa-miR-940, hsa-miR-942-3p
